# calcium:sodium antiporter activity (GO:0005432)

Organism: Homo sapiens
Source: miEAA, GO Annotations indirect mature

microRNAs (69):
hsa-miR-5011-5p, hsa-miR-500a-5p, hsa-miR-760, hsa-miR-92a-3p, hsa-miR-494-3p, hsa-miR-5699-5p, hsa-miR-3924, hsa-miR-6124, hsa-miR-1-3p, hsa-miR-185-5p, hsa-miR-221-5p, hsa-miR-5582-5p, hsa-miR-3135a, hsa-miR-3161, hsa-miR-186-3p, hsa-miR-3148, hsa-miR-3150b-3p, hsa-miR-557, hsa-miR-4683, hsa-miR-4423-3p, hsa-miR-26b-5p, hsa-miR-4257, hsa-miR-146a-3p, hsa-miR-6769a-3p, hsa-miR-3978,
hsa-miR-193b-3p, hsa-miR-4775, hsa-miR-5008-5p, hsa-miR-513c-3p, hsa-miR-190a-3p, hsa-miR-1825, hsa-miR-199a-5p, hsa-miR-4709-5p, hsa-miR-4311, hsa-miR-8068, hsa-miR-4766-5p, hsa-miR-507, hsa-miR-5693, hsa-miR-410-3p, hsa-miR-3606-3p, hsa-miR-4282, hsa-miR-3622a-5p, hsa-miR-2115-3p, hsa-miR-512-3p, hsa-miR-8057, hsa-miR-8073, hsa-miR-6844, hsa-miR-6822-3p, hsa-miR-590-3p, hsa-miR-5000-5p,
hsa-miR-10a-5p, hsa-miR-4699-3p, hsa-miR-6847-5p, hsa-miR-199b-5p, hsa-miR-1260b, hsa-miR-513a-3p, hsa-miR-4784, hsa-miR-501-5p, hsa-miR-16-5p, hsa-miR-548c-3p, hsa-miR-759, hsa-miR-4668-3p, hsa-miR-874-5p, hsa-miR-6888-5p, hsa-miR-599, hsa-miR-1305, hsa-miR-298, hsa-miR-6868-5p, hsa-miR-412-3p
